GO term: DNA strand elongation involved in DNA replication
Species: Homo sapiens
Database: Gene Ontology annotations
Description: The process in which an existing DNA strand is extended by activities including the addition of nucleotides to the 3' end of the strand, complementary to an existing template, as part of DNA replication.
Identifier: GO:0006271
Synonyms: DNA replication elongation
Parent terms: is a DNA strand elongation; part of DNA-templated DNA replication
Child terms with annotated genes: leading strand elongation (4); lagging strand elongation (4); DNA strand elongation involved in cell cycle DNA replication (1)
Aspect: biological process
Evidence codes: IBA biological aspect of ancestor; IEA electronic annotation; IMP mutant phenotype; TAS traceable author statement

Genes annotated directly (3):
- POLA1 (DNA polymerase alpha 1, catalytic subunit): involved in, IMP PMID:4084590
- RFC3 (replication factor C subunit 3): involved in, TAS PMID:7774928; IEA
- RFC4 (replication factor C subunit 4): involved in, TAS PMID:7774928

Genes annotated directly: involved in, IBA (5):
- MCM3 (minichromosome maintenance complex component 3)
- MCM4 (minichromosome maintenance complex component 4)
- MCM7 (minichromosome maintenance complex component 7)
- POLD2 (DNA polymerase delta 2, accessory subunit)
- POLD3 (DNA polymerase delta 3, accessory subunit)

Further genes annotated to more specific terms (7):
PCNA POLE3 LIG3 GINS1 LIG1 DNA2 POLE
